Set: PMC8767007-Table 1.XLSX-DOWN CVD-GSE71226
Species: Homo sapiens
Database: Enrichr library Rummagene signatures
Study: PMC8767007, GSE71226
Set type: gene sets mined from supplementary tables of open-access papers
Resource: https://rummagene.com/

Labelled down (63):
- ALG13 (ALG13 UDP-N-acetylglucosaminyltransferase subunit)
- ARGLU1 (arginine and glutamate rich 1)
- ATAD2B (ATPase family AAA domain containing 2B)
- ATM (ATM serine/threonine kinase)
- ATR (ATR checkpoint kinase)
- CAPRIN2 (caprin family member 2)
- CENATAC (centrosomal AT-AC splicing factor)
- CENPK (centromere protein K)
- CHD2 (chromodomain helicase DNA binding protein 2)
- CREBZF (CREB/ATF bZIP transcription factor)
- DROSHA (drosha ribonuclease III)
- FNBP4 (formin binding protein 4)
- FUBP1 (far upstream element binding protein 1)
- GPRASP1 (G protein-coupled receptor associated sorting protein 1)
- HAUS1 (HAUS augmin like complex subunit 1)
- HMGN3 (high mobility group nucleosomal binding domain 3)
- HNRNPA2B1 (heterogeneous nuclear ribonucleoprotein A2/B1)
- HNRNPH1 (heterogeneous nuclear ribonucleoprotein H1)
- IFT80 (intraflagellar transport 80)
- LEF1 (lymphoid enhancer binding factor 1)
- LUC7L (LUC7 like)
- LUC7L3 (LUC7 like 3 pre-mRNA splicing factor)
- MDM4 (MDM4 regulator of p53)
- METTL17 (methyltransferase like 17)
- METTL3 (methyltransferase 3, N6-adenosine-methyltransferase complex catalytic subunit)
- MS4A1 (membrane spanning 4-domains A1)
- MSANTD2 (Myb/SANT DNA binding domain containing 2)
- MTIF2 (mitochondrial translational initiation factor 2)
- NFATC2IP (nuclear factor of activated T cells 2 interacting protein)
- NFKBIZ (NFKB inhibitor zeta)
- NPHP3 (nephrocystin 3)
- OFD1 (OFD1 centriole and centriolar satellite protein)
- OGT (O-linked N-acetylglucosamine (GlcNAc) transferase)
- PNISR (PNN interacting serine and arginine rich protein)
- PPWD1 (peptidylprolyl isomerase domain and WD repeat containing 1)
- PRMT2 (protein arginine methyltransferase 2)
- PRP4K (pre-mRNA processing factor kinase PRP4K)
- RALGAPA1 (Ral GTPase activating protein catalytic subunit alpha 1)
- RANBP2 (RAN binding protein 2)
- RASGRP1 (RAS guanyl releasing protein 1)
- RBM26 (RNA binding motif protein 26)
- RBM4 (RNA binding motif protein 4)
- RSRP1 (arginine and serine rich protein 1)
- SAMD9L (sterile alpha motif domain containing 9 like)
- SFPQ (splicing factor proline and glutamine rich)
- SLC33A1 (solute carrier family 33 member 1)
- SLTM (SAFB like transcription modulator)
- SRSF11 (serine and arginine rich splicing factor 11)
- TASOR2 (transcription activation suppressor family member 2)
- TM2D1 (TM2 domain containing 1)
- TRAF5 (TNF receptor associated factor 5)
- TRIM50 (tripartite motif containing 50)
- TTC14 (tetratricopeptide repeat domain 14)
- UBASH3A (ubiquitin associated and SH3 domain containing A)
- UPF3B (UPF3B regulator of nonsense mediated mRNA decay)
- VAMP1 (vesicle associated membrane protein 1)
- VPS13B (vacuolar protein sorting 13 homolog B)
- XAF1 (XIAP associated factor 1)
- ZMAT1 (zinc finger matrin-type 1)
- ZMYM2 (zinc finger MYM-type containing 2)
- ZMYM6 (zinc finger MYM-type containing 6)
- ZNF207 (zinc finger protein 207)
- ZRANB2 (zinc finger RANBP2-type containing 2)
